FOXJ1 (Homo sapiens): relations recorded in curated interaction databases

FOXJ1 interacts with ACSL4 (IntAct/BioGRID) [PMID 25609649]; ASPM (IntAct/BioGRID) [PMID 28514442, 33961781]; CDK20 (IntAct/BioGRID) [PMID 25609649, 28514442, 33961781]; CFAP20 (IntAct/BioGRID) [PMID 25609649, 27173435]; FBXO11 (IntAct/BioGRID) [PMID 25609649, 28514442, 33961781]; FOXJ3 (IntAct/BioGRID) [PMID 25609649]; GRB2 (IntAct) [PMID 17474147]; HDAC1 (IntAct/BioGRID) [PMID 27173435]; MTMR4 (BioGRID) [PMID 33961781]; NMRAL1 (IntAct/BioGRID) [PMID 21988832]; OIP5 (IntAct/BioGRID) [PMID 21988832]; PEX14 (IntAct/BioGRID) [PMID 28514442, 33961781]; PLK1 (IntAct/BioGRID) [PMID 27173435]; PTOV1 (BioGRID) [PMID 33961781]; RFX1 (IntAct/BioGRID) [PMID 25609649, 28514442, 33961781]; RFX2 (IntAct/BioGRID) [PMID 25609649, 28514442, 32296183, 33961781]; RFX3 (IntAct/BioGRID) [PMID 25609649, 27173435, 28514442, 33961781]; RPUSD1 (IntAct/BioGRID) [PMID 21988832]; SLC37A3 (IntAct/BioGRID) [PMID 21988832]; TBC1D32 (IntAct/BioGRID) [PMID 25609649, 28514442, 33961781]; TBP (BioGRID) [PMID 33961781]; THRA (IntAct/BioGRID) [PMID 21988832]; TM9SF3 (IntAct/BioGRID) [PMID 25609649]; TRMT6 (IntAct/BioGRID) [PMID 21988832]; TWF2 (IntAct/BioGRID) [PMID 21988832].
FOXJ1 interacts with XYLT2 (IntAct/BioGRID) [PMID 27173435].